interchromatin granule
Bos taurus, Gene Ontology annotations

A class of nuclear body measuring 20-25 nm in diameter and distributed throughout the interchromatin space, linked together by thin fibrils. They are believed to be storage centers for various snRNAs, snRNPs, serine/arginine-rich proteins and RNA polymerase II. A typical mammalian cell contains 25-50 clusters of interchromatin granules. Interchromatin granule clusters do not contain the heterogeneous nuclear RNA-binding proteins (hnRNPs).

Identifier: GO:0035061
Synonyms: ICG
Parent terms: is a nuclear body
Aspect: cellular component
Evidence codes: IEA electronic annotation; ISS sequence or structural similarity

Genes annotated directly (1):
- CPSF6 (cleavage and polyadenylation specific factor 6): located in, IEA; ISS
